Organism: Homo sapiens
Source: miEAA, NPInter precursor

microRNAs (3):
- hsa-mir-32
- hsa-mir-320a
- hsa-mir-451a

microRNA set: FLAD1
